# negative regulation of translational initiation

Organism: Homo sapiens
Source: Harmonizome dataset GO Biological Process Annotations
Set type: biological process
Association: gene-biological process associations from curated gene annotations
Measurement: association by literature curation

Any process that stops, prevents, or reduces the frequency, rate or extent of translational initiation. (Gene Ontology, GO_0045947)

Genes (19):
RBM4, EIF2B1, EIF2B5, AGO2, EIF4EBP2, BANK1, PAIP2B, EIF2AK1, EIF2B3, RARA, EIF3E, EIF2B4, EIF2AK3, RPL13A, TPR, FMR1, EIF4EBP1, PAIP2, EIF4EBP3

Link: http://amigo.geneontology.org/amigo/term/GO:0045947
